Mtor (mechanistic target of rapamycin kinase)
Mus musculus, TransmiR v3, ChIP-seq

Level 1: binding at a predicted promoter (19):
- mmu-mir-7053
- mmu-mir-6942
- mmu-mir-101c
- mmu-mir-25
- mmu-mir-7004
- mmu-mir-6236
- mmu-mir-3062
- mmu-mir-3064
- mmu-mir-6907
- mmu-mir-106b
- mmu-mir-12201
- mmu-mir-483
- mmu-mir-8105
- mmu-mir-6546
- mmu-mir-760
- mmu-mir-152
- mmu-mir-330
- mmu-mir-93
- mmu-mir-5103

Level 2: binding at a promoter supported by high-throughput data (13):
- mmu-mir-6967-1
- mmu-mir-6996
- mmu-mir-29b-2
- mmu-mir-6418
- mmu-mir-29c
- mmu-mir-1931
- mmu-mir-8092
- mmu-mir-7646
- mmu-mir-7090
- mmu-mir-5710
- mmu-mir-598
- mmu-mir-186
- mmu-mir-5618
